histone H2AK119 ubiquitin ligase activity
Homo sapiens, Gene Ontology annotations

Catalysis of the transfer of a ubiquitin molecule to histone 2A at the lysine-119 residue.

Identifier: GO:0140862
Synonyms: histone H2A-K119 ubiquitin ligase activity; histone ubiquitin ligase activity (H2A-K119 specific)
Parent terms: is a histone H2A ubiquitin ligase activity
Aspect: molecular function
Evidence codes: IDA direct assay; IEA electronic annotation; ISS sequence or structural similarity; NAS non-traceable author statement

Genes annotated directly (4):
- PCGF3 (polycomb group ring finger 3): enables, ISS; IEA
- PCGF5 (polycomb group ring finger 5): enables, ISS; IEA
- RNF2 (ring finger protein 2): enables, ISS; IEA
- TRIM37 (tripartite motif containing 37): enables, IDA PMID:25470042

Complexes and other annotated entities (76):
- Non-canonical polycomb repressive complex 1.1, RING1-PCGF1-RYBP variant: enables, NAS PMID:22325352
- Non-canonical polycomb repressive complex 1.1, RING1-PCGF1-YAF2 variant: enables, NAS PMID:22325352
- Non-canonical polycomb repressive complex 1.1, RING2-PCGF1-RYBP variant: enables, NAS PMID:22325352
- Non-canonical polycomb repressive complex 1.1, RING2-PCGF1-YAF2 variant: enables, NAS PMID:22325352
- Non-canonical polycomb repressive complex 1.2, RING1-RYBP variant: enables, NAS PMID:22325352
- Non-canonical polycomb repressive complex 1.2, RING1-YAF2 variant: enables, NAS PMID:22325352
- Non-canonical polycomb repressive complex 1.2, RNF2-RYBP variant: enables, NAS PMID:22325352
- Non-canonical polycomb repressive complex 1.2, RNF2-YAF2 variant: enables, NAS PMID:22325352
- Non-canonical polycomb repressive complex 1.4, RING1-RYBP variant: enables, NAS PMID:22325352
- Non-canonical polycomb repressive complex 1.4, RING1-YAF2 variant: enables, NAS PMID:22325352
- Non-canonical polycomb repressive complex 1.4, RNF2-RYBP variant: enables, NAS PMID:22325352
- Non-canonical polycomb repressive complex 1.4, RNF2-YAF2 variant: enables, NAS PMID:22325352
- Non-canonical polycomb repressive complex 1.6, RING1-RYBP variant: enables, NAS PMID:22325352
- Non-canonical polycomb repressive complex 1.6, RING1-YAF2 variant: enables, NAS PMID:22325352
- Non-canonical polycomb repressive complex 1.6, RING2-RYBP variant: enables, NAS PMID:22325352
- Non-canonical polycomb repressive complex 1.6, RING2-YAF2 variant: enables, NAS PMID:22325352
- Polycomb repressive complex 1, RING1-PCGF2-CBX2-PHC1 variant: enables, NAS PMID:34680880
- Polycomb repressive complex 1, RING1-PCGF2-CBX2-PHC2 variant: enables, NAS PMID:34680880
- Polycomb repressive complex 1, RING1-PCGF2-CBX2-PHC3 variant: enables, NAS PMID:34680880
- Polycomb repressive complex 1, RING1-PCGF2-CBX4-PHC1 variant: enables, NAS PMID:34680880
- Polycomb repressive complex 1, RING1-PCGF2-CBX4-PHC2 variant: enables, NAS PMID:34680880
- Polycomb repressive complex 1, RING1-PCGF2-CBX4-PHC3 variant: enables, NAS PMID:34680880
- Polycomb repressive complex 1, RING1-PCGF2-CBX6-PHC1 variant: enables, NAS PMID:34680880
- Polycomb repressive complex 1, RING1-PCGF2-CBX6-PHC2 variant: enables, NAS PMID:34680880
- Polycomb repressive complex 1, RING1-PCGF2-CBX6-PHC3 variant: enables, NAS PMID:34680880
- Polycomb repressive complex 1, RING1-PCGF2-CBX7-PHC1 variant: enables, NAS PMID:34680880
- Polycomb repressive complex 1, RING1-PCGF2-CBX7-PHC2 variant: enables, NAS PMID:34680880
- Polycomb repressive complex 1, RING1-PCGF2-CBX7-PHC3 variant: enables, NAS PMID:34680880
- Polycomb repressive complex 1, RING1-PCGF2-CBX8-PHC1 variant: enables, NAS PMID:34680880
- Polycomb repressive complex 1, RING1-PCGF2-CBX8-PHC2 variant: enables, NAS PMID:34680880
- Polycomb repressive complex 1, RING1-PCGF2-CBX8-PHC3 variant: enables, NAS PMID:34680880
- Polycomb repressive complex 1, RING1-PCGF4-CBX2-PHC1 variant: enables, NAS PMID:34680880
- Polycomb repressive complex 1, RING1-PCGF4-CBX2-PHC2 variant: enables, NAS PMID:34680880
- Polycomb repressive complex 1, RING1-PCGF4-CBX2-PHC3 variant: enables, NAS PMID:34680880
- Polycomb repressive complex 1, RING1-PCGF4-CBX4-PHC1 variant: enables, NAS PMID:34680880
- Polycomb repressive complex 1, RING1-PCGF4-CBX4-PHC2 variant: enables, NAS PMID:34680880
- Polycomb repressive complex 1, RING1-PCGF4-CBX4-PHC3 variant: enables, NAS PMID:34680880
- Polycomb repressive complex 1, RING1-PCGF4-CBX6-PHC1 variant: enables, NAS PMID:34680880
- Polycomb repressive complex 1, RING1-PCGF4-CBX6-PHC2 variant: enables, NAS PMID:34680880
- Polycomb repressive complex 1, RING1-PCGF4-CBX6-PHC3 variant: enables, NAS PMID:34680880
- Polycomb repressive complex 1, RING1-PCGF4-CBX7-PHC1 variant: enables, NAS PMID:34680880
- Polycomb repressive complex 1, RING1-PCGF4-CBX7-PHC2 variant: enables, NAS PMID:34680880
- Polycomb repressive complex 1, RING1-PCGF4-CBX7-PHC3 variant: enables, NAS PMID:34680880
- Polycomb repressive complex 1, RING1-PCGF4-CBX8-PHC1 variant: enables, NAS PMID:34680880
- Polycomb repressive complex 1, RING1-PCGF4-CBX8-PHC2 variant: enables, NAS PMID:34680880
- Polycomb repressive complex 1, RING1-PCGF4-CBX8-PHC3 variant: enables, NAS PMID:34680880
- Polycomb repressive complex 1, RING2-PCGF2-CBX2-PHC1 variant: enables, NAS PMID:34680880
- Polycomb repressive complex 1, RING2-PCGF2-CBX2-PHC2 variant: enables, NAS PMID:34680880
- Polycomb repressive complex 1, RING2-PCGF2-CBX2-PHC3 variant: enables, NAS PMID:34680880
- Polycomb repressive complex 1, RING2-PCGF2-CBX4-PHC1 variant: enables, NAS PMID:34680880
- Polycomb repressive complex 1, RING2-PCGF2-CBX4-PHC2 variant: enables, NAS PMID:34680880
- Polycomb repressive complex 1, RING2-PCGF2-CBX4-PHC3 variant: enables, NAS PMID:34680880
- Polycomb repressive complex 1, RING2-PCGF2-CBX6-PHC1 variant: enables, NAS PMID:34680880
- Polycomb repressive complex 1, RING2-PCGF2-CBX6-PHC2 variant: enables, NAS PMID:34680880
- Polycomb repressive complex 1, RING2-PCGF2-CBX6-PHC3 variant: enables, NAS PMID:34680880
- Polycomb repressive complex 1, RING2-PCGF2-CBX7-PHC1 variant: enables, NAS PMID:34680880
- Polycomb repressive complex 1, RING2-PCGF2-CBX7-PHC2 variant: enables, NAS PMID:34680880
- Polycomb repressive complex 1, RING2-PCGF2-CBX7-PHC3 variant: enables, NAS PMID:34680880
- Polycomb repressive complex 1, RING2-PCGF2-CBX8-PHC1 variant: enables, NAS PMID:34680880
- Polycomb repressive complex 1, RING2-PCGF2-CBX8-PHC2 variant: enables, NAS PMID:34680880
- Polycomb repressive complex 1, RING2-PCGF2-CBX8-PHC3 variant: enables, NAS PMID:34680880
- Polycomb repressive complex 1, RING2-PCGF4-CBX2-PHC1 variant: enables, NAS PMID:34680880
- Polycomb repressive complex 1, RING2-PCGF4-CBX2-PHC2 variant: enables, NAS PMID:34680880
- Polycomb repressive complex 1, RING2-PCGF4-CBX2-PHC3 variant: enables, NAS PMID:34680880
- Polycomb repressive complex 1, RING2-PCGF4-CBX4-PHC1 variant: enables, NAS PMID:34680880
- Polycomb repressive complex 1, RING2-PCGF4-CBX4-PHC2 variant: enables, NAS PMID:34680880
- Polycomb repressive complex 1, RING2-PCGF4-CBX4-PHC3 variant: enables, NAS PMID:34680880
- Polycomb repressive complex 1, RING2-PCGF4-CBX6-PHC1 variant: enables, NAS PMID:34680880
- Polycomb repressive complex 1, RING2-PCGF4-CBX6-PHC2 variant: enables, NAS PMID:34680880
- Polycomb repressive complex 1, RING2-PCGF4-CBX6-PHC3 variant: enables, NAS PMID:34680880
- Polycomb repressive complex 1, RING2-PCGF4-CBX7-PHC1 variant: enables, NAS PMID:34680880
- Polycomb repressive complex 1, RING2-PCGF4-CBX7-PHC2 variant: enables, NAS PMID:34680880
- Polycomb repressive complex 1, RING2-PCGF4-CBX7-PHC3 variant: enables, NAS PMID:34680880
- Polycomb repressive complex 1, RING2-PCGF4-CBX8-PHC1 variant: enables, NAS PMID:34680880
- Polycomb repressive complex 1, RING2-PCGF4-CBX8-PHC2 variant: enables, NAS PMID:34680880
- Polycomb repressive complex 1, RING2-PCGF4-CBX8-PHC3 variant: enables, NAS PMID:34680880
